Transcription factor: ZNF506 (zinc finger protein 506)
Species: Homo sapiens
Database: ChEA3 tissue library, retina
Content: genes co-expressed with the factor in samples of this tissue

Co-expressed genes (300):
ZNF493 ZNF383 ZNF571 SLC35E3 ZSCAN30 ORC4 ZNF675 ANKLE1 CYB5R4 CFAP54 ZNF585B ZNF562 FBXO15 ATP9B APOL4 XAF1 CFAP69 CCDC122 CYP46A1 FGF13 TMEM182 ACSM2A TOGARAM2 AC079753.4 PPIAL4G
POTEC TMEM212 MYLK3 GNRHR2 RP11-307A17.2 ZNF519 ALG11 ACSM2B FCRL5 SULT1B1 KLF8 LINC02898 C4orf36 ANKRD20A19P WDPCP REL HELB GSTO2 SHC4 REXO1L1P ZNF44 PCDHA4 NECTIN4-AS1 TCAF2 DNAH3
CTC-281F24.3 TPH2 CYSLTR1 ASTN2 OLA1P3 GOLGA2P11 CCDC144A RP11-153M7.3 SCIMP GRIN2B PLA2G7 VWA3B ASB3 FRK RP11-159F24.2 TPTEP1 TMC2 GBP4 ERVW-1 SHISA9 FAM47E CCDC30 TBC1D8B KPNA5 CFAP251
NFX1 HNRNPA1P54 AL023806.1 CD1A ZNF829 RPL3L AL596220.1 AC073065.3 TAC4 FAM221A KATNAL2 SLC9A4 KIR3DX1 KLRD1 MORC4 PPP5D1P HYKK SPTLC3 CHST12 RP5-1000K24.2 WHAMMP2 MTND5P32 MGAT4C GLIPR1L2 ZNF670-ZNF695
GRAMD4P3 CRYBB2P1 ATP10B MTRFR RPS6KA5 NXNL2 OPHN1 FAM228B AL138479.3 BTNL9 L2HGDH EPB41L4A ZNF19 CCDC144BP RP11-74M13.4 GYG2P1 AL356289.1 PARP15 FBXO24 CACNA1A CCDC125 OR4A14P MROH7 C12orf76 TPM3P9
INO80C CCDC169 KCNMB1 MYORG NAALADL2 FSIP2 SHISAL2A FTO IQCF3 FIRRM DYNAP ADAM32 ZNF480 KCNJ15 SKINT1L MACC1 CORIN SPATA6L CYB5R5 MX2 EPPIN ZNF630 ABO ITK MTCO3P13
ARHGAP15 LIMS3 HTN1 TNFRSF9 SLFN12L CACNB4 ABCC9 FAM241A KLHL33 HHLA1 MUC3A ANKRD26P1 RP11-526A4.1 WTIP ZDHHC15 COL28A1 ANKRD20A3P THUMPD1 LHFPL5 ZNF471 HERC2P5 PTPRC ZC3H11D SPINK1 GABRP
SLC19A3 MAB21L3 TMPRSS11BNL GPR82 HERC2P8 OR7E94P SPC25 STK33 C10orf53 HHLA2 MTND6P14 KCNJ6 HTN3 AC004980.9 ADAMTS4 CCT6B TEX9 AKR1B15 PGBD2 OR11A1 ASB4 WFDC11 GALR1 LCLAT1 RP11-536C10.3
TDRD12 CLN5 SIGLEC10 CPN2 TTC34 KYNU LST1 GSTM2 OLR1 VNN3P SCGB3A2 UGT1A1 LRRC74B KIAA1328 KLHL6 SEL1L2 CFAP92 C5AR1 ARHGAP28 ANKRD36BP2 CMSS1 IKZF3 RP11-402K9.1 ZNF347 AP4S1
SLC11A1 EFHC1 HLA-DQA1 C16orf54 ZNF66 SRD5A1 B4GALNT2 KIF6 ACKR2 ADAM29 INTU AL354828.1 ALPK1 POU2AF1 XKR9 ODF2L KCNV1 WHAMMP3 AC008072.1 C4BPB AC009299.4 ZNF429 PXYLP1 TBC1D32 ANXA13
SEC14L6 UGT2B15 RP11-9J18.1 CNR2 GLRA3 AP002962.1 RP11-455G16.1 ZNF788P MS4A10 TMEM45A FCGR2B RHOH TRPM8 RP11-504P24.3 SLC38A6 SIGLEC8 MIPOL1 ATP5F1AP10 SLC2A5 MTCO3P17 IGFL2 SUCLG2P4 SFT2D2 RPL23AP82 SLC14A2
SCML4 OR7A5 RP11-566K19.12 LINC00680 PNLIPRP1 ABHD12B RP11-749H20.3 BLOC1S6 ZNF585A ZNF667 RP11-1217F2.17 SPN MPV17L KRT26 POTEB ZKSCAN3 CDH26 ADH4 NEDD4 MOSPD2 ATP5MGL CYP2C9 ZNF793 NOS1 MS4A2
